GO term: negative regulation of transcription by RNA polymerase II
Species: Canis lupus familiaris
Database: Gene Ontology annotations
Description: Any process that stops, prevents, or reduces the frequency, rate or extent of transcription mediated by RNA polymerase II.
Identifier: GO:0000122
Synonyms: down regulation of transcription from RNA polymerase II promoter; down-regulation of transcription from RNA polymerase II promoter; downregulation of transcription from RNA polymerase II promoter; inhibition of transcription from RNA polymerase II promoter; negative regulation of transcription from Pol II promoter; negative regulation of transcription from RNA polymerase II promoter
Parent terms: is a regulation of transcription by RNA polymerase II; is a negative regulation of DNA-templated transcription
Regulates: negatively regulates transcription by RNA polymerase II
Child terms with annotated genes: negative regulation of transcription initiation by RNA polymerase II (4); negative regulation of termination of RNA polymerase II transcription (2); negative regulation of snRNA transcription by RNA polymerase II (1)
Aspect: biological process
Evidence codes: IBA biological aspect of ancestor; IEA electronic annotation; IMP mutant phenotype; ISS sequence or structural similarity

Genes annotated directly (5):
- AMOTL2 (angiomotin like 2): involved in, IMP PMID:21205866
- CCND1 (cyclin D1): involved in, ISS
- MSX2 (msh homeobox 2): involved in, ISS; IEA
- NFKB1 (nuclear factor kappa B subunit 1): involved in, ISS
- TFAP2B (transcription factor AP-2 beta): involved in, IEA; ISS

Genes annotated directly: involved in, IEA (382):
A0A8I3MJY7, A0A8I3NTD5, ACE2, AEBP1, AMOT, ANXA4, APBB1, APBB2, ARID5B, ASCL1, ASCL2, ASCL4, ASCL5, ATF3, ATF4, ATN1, BACH1, BACH2, BATF3, BCL11A, BCL6, CALR, CAV1, CBFA2T3, CBX5,
CBX6, CC2D1B, CD36, CDC73, CDX2, CEBPG, CGGBP1, CHD3, CHD5, CHD8, CITED2, CNBP, CNOT1, CPEB3, CREB3L1, CREBBP, CREM, CRY1, CRY2, CTCF, CTR9, CUX2, CXXC5, DACH1, DACT1,
DDX20, DDX5, DKK1, DLG1, DLL4, DLX1, DLX2, DLX4, DMBX1, DMRT1, DNMT3A, DR1, DRAP1, DUSP26, E2F1, E2F6, E2F7, E2F8, EDN1, EDNRB, EHMT1, ELK4, EN1, EP300, ERF,
ESR1, ESR2, ESRRA, ETS2, ETV3, ETV6, EZH2, EZR, FASLG, FERD3L, FEZF2, FNIP1, FNIP2, FOXC2, FOXH1, FOXJ1, FOXK1, FOXK2, FOXM1, FOXO3, FOXP1, FOXP2, FOXP3, FOXP4, FOXR1,
FOXS1, FRK, FST, FZD6, GATAD2B, GFI1, GFI1B, GLI3, GLIS1, GPS2, GSC, GTF2IRD1, GZF1, HAND1, HCLS1, HDAC1, HDAC10, HDAC2, HDAC3, HDAC4, HDAC5, HDAC7, HDAC9, HESX1, HEY1,
HHEX, HIC1, HINFP, HIPK2, HIVEP1, HJV, HMGB1, HMGB2, HMX1, HOXA2, HOXB13, HOXB8, HOXD9, HSF4, IL33, IRF2BP1, IRF3, IRF8, IRX3, ISL1, ISX, JARID2, JUN, JUND, KAT2A,
KDM1A, KDM2A, KEAP1, KLF11, KLF2, KLF3, KLF7, LARP7, LEF1, LEP, LOC100682666, LOC100683001, LOC100684878, LOC100855887, LOC102155336, LOC102156679, LOC119865621, LOC119868738, LOC479600, LOC612523, MAD2L2, MAFK, MAGED1, MAP3K10, MAZ,
MBD2, MBIP, MCPH1, MDM4, MECP2, MED1, MED13, MED25, MEF2A, MEN1, MIER1, MIER2, MIER3, MITF, MLXIPL, MNT, MORC3, MSC, MSX1, MXD1, MXD3, MXI1, MYOZ2, NACC2, NCK1,
NCK2, NEDD4, NEUROG3, NFATC2, NFATC3, NFATC4, NFE2L3, NFIC, NIF3L1, NIPBL, NKAP, NKX3-1, NKX3-2, NKX6-2, NKX6-3, NOC2L, NOG, NOP53, NOTCH1, NR1H3, NR1I2, NR2C1, NR2C2, NR3C1, NR4A2,
NR4A3, NUPR2, OTP, OTUD7B, OVOL1, PAF1, PARP1, PAWR, PAX4, PCGF6, PDE2A, PHB1, PHF21A, PLA2G10, PLAG1, PLAGL2, PLK1, PLK3, POU4F1, POU4F2, POU6F1, PPID, PRDM1, PRDM12, PRDM16,
PRDM2, PRDM5, PRKN, PRNP, PROX1, PROX2, PRRX1, PSEN1, PSMD10, PTPRC, PURA, RBPJ, RELA, REST, RIF1, RNF2, RPL23, RREB1, RTF1, SALL1, SAMD7, SAP130, SAP30, SCRT1, SDR16C5,
SEMA4D, SFRP4, SHOX2, SLA2, SMAD4, SMAD5, SMAD7, SMYD2, SNAI1, SNAI2, SNAI3, SOX18, SOX30, SP100, SP3, SP5, SPDEF, SPEN, SPI1, SUFU, SUPT4H1, SUZ12, TAF3, TAF7, TAF9B,
TBX15, TBX2, TBX20, TBX21, TBX3, TBX6, TCF21, TCF23, TCF7L2, TCFL5, TFAP2C, THAP7, THRB, TLE5, TNF, TPR, TRIB3, TRPV1, TRPV4, TWIST1, UHRF1, URI1, UXT, VAX1, VSX2,
WWC1, WWP2, YAP1, YEATS2, YY1, ZBED6, ZBTB16, ZBTB18, ZBTB4, ZBTB46, ZBTB5, ZBTB7A, ZBTB7B, ZBTB8A, ZC3H4, ZC3H6, ZEB1, ZEB2, ZFHX3, ZFP14, ZFP36, ZFP90, ZFP92, ZHX1, ZHX2,
ZMYM5, ZMYND8, ZNF133, ZNF140, ZNF148, ZNF174, ZNF175, ZNF189, ZNF205, ZNF217, ZNF219, ZNF239, ZNF252, ZNF263, ZNF281, ZNF354A, ZNF391, ZNF408, ZNF485, ZNF566, ZNF605, ZNF619, ZNF652, ZNF653, ZNF667,
ZNF668, ZNF750, ZNF772, ZNF789, ZNF835, ZNF892, ZSCAN16

Genes annotated directly: involved in, IBA; IEA (128):
LOC102153919, RIPPLY3, LOC607038, LOC119868183, ZNF366, LOC111094768, NR1H4, MAGEL2, GATA6, BHLHE41, BCORL1, SOX8, PPARG, SOX15, SIN3B, ZBED2, DNAJB4, SOX10, CBX4, PER1, GATA1, NFX1, GATA5, NR1D2, LOC119878094,
LOC119868182, SOX21, SKOR1, LOC606831, SKIL, A0A8I3Q0G1, TGIF2, LOC119868536, DDIT3, PCGF1, MTA2, MTA1, ZNF606, PLAGL1, FLCN, LOC102156856, MAGEB4, BHLHE40, EHMT2, ZFPM2, SIRT6, LOC119868268, A0A8I3NUP4, MAGED2, HES6,
NR1I3, NCOR2, PER3, LIN37, MAGEB18, ZBTB32, BCOR, N4BP2L2, GATA4, NDN, LOC492181, LOC100682826, LOC491803, LOC492221, TRIM27, SKI, LOC119868783, HEYL, NCOR1, NR1D1, ATXN1, A0A8I3Q8K4, TGIF1, THRA, DNMT3B,
MAGED4B, SOX4, MBD3, NR1H2, MACROH2A1, OSR1, CBX2, NR0B2, KANK2, LOC119878037, SKOR2, BEND3, MAGEB10, MAGEE2, A0A8I3PFI9, MACROH2A2, GATA3, LOC100856762, SOX11, SOX12, CBX7, VDR, DMAP1, FHL2, SOX9,
PPARA, SOX14, SIN3A, MAGEF1, MBD1, TBL1XR1, ZNF182, BMI1, DNAJB1, LOC119868340, PER2, ZFPM1, GLIS2, GATA2, PCGF2, CBX8, ZGPAT, SAMD1, PHF12, LOC119868537, KCNIP3, NR2F6, A0A8I3PQJ3, INSM2, ZBTB14,
RIPPLY1, HEY2, SOX3

Genes annotated directly: involved in, IBA (53):
A0A8I3MEU5, A0A8I3ML65, A0A8I3MSC0, A0A8I3MSW4, A0A8I3MSZ9, A0A8I3MT66, A0A8I3MTG6, A0A8I3MTI1, A0A8I3MUU5, A0A8I3MV54, A0A8I3MYD1, A0A8I3P8M2, A0A8I3PDI6, A0A8I3RS26, ATXN1L, BCL6B, BRMS1, BRMS1L, CABIN1, HELT, HES2, HES3, HES5, HES7, HIC2,
LDB2, LOC100684414, LOC111089988, LOC119870876, LOC484559, LOC486787, MBD3L1, NR2E1, OSR2, PATZ1, RARA, TGIF2LX, ZBTB12, ZBTB20, ZBTB25, ZBTB37, ZBTB6, ZKSCAN7, ZNF268, ZNF333, ZNF473, ZNF554, ZNF572, ZNF648, ZNF662,
ZNF674, ZNF746, ZNF782

Genes annotated directly: involved in, IEA; IBA (7):
- ID3 (inhibitor of DNA binding 3)
- GATAD2A (GATA zinc finger domain containing 2A)
- ID2 (inhibitor of DNA binding 2)
- ID1 (inhibitor of DNA binding 1)
- HEXIM2 (HEXIM P-TEFb complex subunit 2)
- PPARD (peroxisome proliferator activated receptor delta)
- ID4 (inhibitor of DNA binding 4, HLH protein)

Further genes annotated to more specific terms (4):
CC2D1A, SCAF4, SCAF8, ZNF451
